# decreased protein level during cellular response to hydrogen peroxide

Organism: Schizosaccharomyces pombe
Source: PomBase single-locus phenotype annotations

A cell phenotype observed in the vegetative growth phase of the life cycle in which the amount of protein measured in a cell during a cellular response to hydrogen peroxide is lower than normal. Total protein or a specific protein may be affected.

Genes whose perturbation gives this phenotype (12):
- trm9 (tRNA (uridine) methyltransferase trm9): trm9delta (deletion, Western blot assay) PMID:26567340
- ctu2 (cytosolic thiouridylase subunit Ctu2): ctu2delta (deletion, Western blot assay) PMID:23874237
- gst1 (glutathione S-transferase Gst1): gst1--770--1088 (partial_nucleotide_deletion, Not assayed or wild type, reporter gene assay) PMID:15650694
- elp3 (elongator complex histone acetyltransferase subunit Elp3): elp3delta (deletion, Western blot assay) PMID:23874237
- tpx1 (thioredoxin peroxidase Tpx1): tpx1(1-181) (partial_amino_acid_deletion, Not assayed or wild type, Western blot assay) PMID:22245228; tpx1delta (deletion, Western blot assay) PMID:22245228; tpx1-C169S (amino_acid_mutation, Not assayed or wild type, Western blot assay) PMID:22245228
- atf1 (Atf-CREB family transcription factor Atf1): atf1delta (deletion, Western blot assay) PMID:26567340
- trx1 (thioredoxin Trx1): trx1-promoter(-1--987) (partial_nucleotide_deletion, Not assayed or wild type, reporter gene assay) PMID:12018855; trx1delta (deletion, Western blot assay) PMID:22245228
- csx1 (RNA-binding protein Csx1): csx1delta (deletion, cell growth assay) PMID:14633985
- pap1 (DNA-binding transcription factor, oxidative stress-responsive Pap1/Caf3): pap1delta (deletion, reporter gene assay) PMID:17668038
- moe1 (translation initiation factor eIF3d): moe1delta (deletion, Western blot assay) PMID:19672306
- trm112 (methyltransferase complex regulatory subunit Trm112): trm112delta (deletion, Western blot assay) PMID:26567340
- sty1 (mitogen-activated protein kinase Sty1): sty1delta (deletion, Western blot assay) PMID:12080074

Identifier: FYPO:0001101
Synonyms: decreased protein level during cellular response to H2O2; decreased protein level during cellular response to hydrogen peroxide during vegetative growth; reduced protein level during cellular response to hydrogen peroxide
Parent terms: is a decreased protein level during vegetative growth; is a altered protein level during cellular response to hydrogen peroxide
